microRNA set: protein localization (GO:0008104)
Species: Mus musculus
Database: miEAA, GO Annotations indirect mature

microRNAs (266):
mmu-miR-466d-3p, mmu-miR-3089-5p, mmu-miR-696, mmu-miR-3057-5p, mmu-miR-500-3p, mmu-miR-28c, mmu-miR-665-3p, mmu-miR-669h-3p, mmu-miR-466h-3p, mmu-miR-96-5p, mmu-miR-214-3p, mmu-miR-374b-5p, mmu-miR-3093-3p, mmu-miR-344d-3p, mmu-miR-3572-3p, mmu-miR-3110-5p, mmu-miR-466j, mmu-miR-467b-3p, mmu-miR-466n-5p, mmu-miR-126a-5p, mmu-miR-3097-3p, mmu-miR-6908-3p, mmu-miR-324-3p, mmu-miR-297b-3p, mmu-miR-503-5p,
mmu-miR-34a-5p, mmu-miR-5106, mmu-miR-210-3p, mmu-miR-743b-5p, mmu-miR-466h-5p, mmu-miR-105, mmu-miR-709, mmu-miR-452-3p, mmu-miR-200b-3p, mmu-miR-669b-5p, mmu-miR-546, mmu-miR-532-5p, mmu-miR-544-5p, mmu-miR-544-3p, mmu-miR-3095-5p, mmu-miR-466e-3p, mmu-miR-3961, mmu-miR-326-3p, mmu-miR-294-3p, mmu-miR-291a-3p, mmu-miR-466d-5p, mmu-miR-1195, mmu-miR-6902-3p, mmu-miR-3103-3p, mmu-miR-429-3p,
mmu-miR-5125, mmu-miR-466k, mmu-miR-1930-5p, mmu-miR-3072-3p, mmu-miR-7217-5p, mmu-miR-1947-5p, mmu-miR-295-3p, mmu-miR-27b-3p, mmu-miR-1192, mmu-miR-3079-5p, mmu-miR-669k-3p, mmu-miR-125b-5p, mmu-miR-511-5p, mmu-miR-669i, mmu-miR-1306-5p, mmu-miR-494-3p, mmu-miR-27a-3p, mmu-miR-185-5p, mmu-miR-15a-5p, mmu-miR-331-3p, mmu-miR-1906, mmu-miR-5130, mmu-miR-335-3p, mmu-miR-3087-3p, mmu-miR-501-3p,
mmu-miR-124-3p, mmu-miR-467d-3p, mmu-miR-199a-5p, mmu-miR-451a, mmu-miR-698-3p, mmu-miR-339-5p, mmu-miR-466q, mmu-miR-582-5p, mmu-miR-340-5p, mmu-miR-450b-5p, mmu-miR-467c-3p, mmu-miR-466p-5p, mmu-miR-138-5p, mmu-miR-34b-5p, mmu-miR-26a-5p, mmu-miR-17-5p, mmu-miR-203-5p, mmu-miR-1896, mmu-miR-466m-5p, mmu-miR-466n-3p, mmu-miR-7b-5p, mmu-miR-1224-5p, mmu-miR-122-5p, mmu-miR-344f-5p, mmu-miR-203-3p,
mmu-miR-127-3p, mmu-miR-362-3p, mmu-miR-3470a, mmu-miR-1948-3p, mmu-miR-667-3p, mmu-miR-467f, mmu-miR-5133, mmu-miR-10a-5p, mmu-miR-3065-5p, mmu-miR-1a-3p, mmu-miR-330-5p, mmu-miR-297c-3p, mmu-miR-875-3p, mmu-miR-329-3p, mmu-miR-154-5p, mmu-miR-706, mmu-miR-16-5p, mmu-miR-3475-3p, mmu-miR-31-5p, mmu-miR-3074-1-3p, mmu-miR-5118, mmu-miR-205-5p, mmu-miR-28b, mmu-miR-129-5p, mmu-miR-3084-3p,
mmu-miR-669m-5p, mmu-miR-34c-5p, mmu-miR-136-5p, mmu-miR-466b-3p, mmu-miR-22-3p, mmu-miR-690, mmu-miR-761, mmu-miR-466f-3p, mmu-miR-3473c, mmu-miR-186-5p, mmu-miR-204-5p, mmu-miR-133a-3p, mmu-miR-713, mmu-miR-466c-3p, mmu-miR-290a-5p, mmu-miR-495-3p, mmu-miR-5135, mmu-miR-410-3p, mmu-miR-297a-5p, mmu-miR-669m-3p, mmu-miR-1198-5p, mmu-miR-10b-5p, mmu-miR-150-5p, mmu-miR-1927, mmu-miR-692,
mmu-miR-541-5p, mmu-miR-3071-5p, mmu-miR-129-2-3p, mmu-miR-876-5p, mmu-miR-717, mmu-miR-466i-5p, mmu-miR-344e-3p, mmu-miR-669j, mmu-miR-466m-3p, mmu-miR-693-3p, mmu-miR-5114, mmu-miR-1981-5p, mmu-miR-19b-3p, mmu-miR-694, mmu-miR-467e-3p, mmu-miR-194-5p, mmu-miR-1954, mmu-miR-467g, mmu-miR-145a-5p, mmu-miR-466l-3p, mmu-miR-200c-3p, mmu-miR-539-5p, mmu-miR-377-3p, mmu-miR-362-5p, mmu-miR-3085-3p,
mmu-miR-5113, mmu-miR-3962, mmu-miR-1971, mmu-miR-488-3p, mmu-miR-5127, mmu-miR-1199-5p, mmu-miR-466i-3p, mmu-miR-1894-5p, mmu-miR-466f, mmu-miR-804, mmu-miR-376c-3p, mmu-miR-669f-3p, mmu-miR-146a-5p, mmu-miR-199a-3p, mmu-miR-1194, mmu-miR-590-3p, mmu-miR-3064-3p, mmu-miR-5119, mmu-miR-149-5p, mmu-miR-5107-5p, mmu-miR-3058-5p, mmu-miR-30e-5p, mmu-miR-466a-3p, mmu-miR-327, mmu-miR-335-5p,
mmu-miR-9-5p, mmu-miR-223-3p, mmu-miR-363-5p, mmu-miR-188-3p, mmu-miR-3474, mmu-miR-139-5p, mmu-miR-466l-5p, mmu-miR-686, mmu-miR-3106-5p, mmu-miR-211-5p, mmu-miR-302d-3p, mmu-miR-151-5p, mmu-miR-128-3p, mmu-miR-337-3p, mmu-miR-1187, mmu-miR-742-3p, mmu-miR-292a-5p, mmu-miR-302b-3p, mmu-miR-301b-3p, mmu-miR-7013-3p, mmu-miR-759, mmu-miR-677-5p, mmu-miR-297b-5p, mmu-miR-1b-5p, mmu-miR-24-3p,
mmu-miR-466p-3p, mmu-miR-568, mmu-miR-466o-3p, mmu-miR-872-5p, mmu-miR-425-5p, mmu-miR-491-5p, mmu-miR-369-3p, mmu-miR-302a-3p, mmu-miR-5110, mmu-miR-509-5p, mmu-miR-129-1-3p, mmu-miR-466a-5p, mmu-miR-758-3p, mmu-miR-712-5p, mmu-miR-693-5p, mmu-miR-298-5p, mmu-miR-466e-5p, mmu-miR-669c-3p, mmu-miR-3964, mmu-miR-3073a-5p, mmu-miR-5098, mmu-miR-3471, mmu-miR-182-5p, mmu-miR-3082-5p, mmu-miR-881-3p,
mmu-let-7b-5p, mmu-miR-490-3p, mmu-miR-448-3p, mmu-miR-434-3p, mmu-miR-181a-5p, mmu-miR-200a-3p, mmu-miR-380-3p, mmu-miR-3470b, mmu-miR-680, mmu-miR-208a-5p, mmu-miR-1912-3p, mmu-miR-3064-5p, mmu-miR-132-3p, mmu-miR-297c-5p, mmu-miR-1188-5p, mmu-miR-511-3p
